PET117
Homo sapiens, miEAA, miRTarBase mature

microRNAs (7):
- hsa-miR-4288
- hsa-miR-8485
- hsa-miR-632
- hsa-miR-1231
- hsa-miR-6755-3p
- hsa-miR-505-3p
- hsa-miR-4636
